Vaccinia virus Tian Tan: curated Gene Ontology annotations
Source: UniProt-GOA
Evidence codes: ISS sequence or structural similarity

ATP hydrolysis activity (molecular function, GO:0016887)
- OPG084 (RNA helicase NPH-II): enables, ISS

DNA binding (molecular function, GO:0003677)
- OPG118 (Early transcription factor 70 kDa subunit): enables, ISS

mRNA 5'-triphosphate monophosphatase activity (molecular function, GO:0140818)
- OPG113 (mRNA-capping enzyme catalytic subunit): enables, ISS

poly(A) RNA polymerase activity (molecular function, GO:1990817)
- OPG063 (Poly(A) polymerase catalytic subunit): enables, ISS

thymidine kinase activity (molecular function, GO:0004797)
- OPG101 (Thymidine kinase): enables, ISS

extracellular region (cellular component, GO:0005576)
- OPG019 (Pro-vaccinia growth factor): located in, ISS

host cell cytoplasm (cellular component, GO:0030430)
- OPG045 (Apoptosis regulator OPG045): located in, ISS
- OPG088 (Glutaredoxin-2): located in, ISS

host cell endoplasmic reticulum (cellular component, GO:0044165)
- OPG054 (Serine/threonine-protein kinase 2): located in, ISS

host cell endoplasmic reticulum-Golgi intermediate compartment (cellular component, GO:0044172)
- OPG054: located in, ISS

host cell membrane (cellular component, GO:0033644)
- OPG185 (Protein OPG185): located in, ISS
- OPG019: located in, ISS

host cell mitochondrial outer membrane (cellular component, GO:0044193)
- OPG045: located in, ISS

membrane (cellular component, GO:0016020)
- OPG125 (Scaffold protein OPG125): located in, ISS

virion membrane (cellular component, GO:0055036)
- OPG086 (Entry-fusion complex protein OPG086): located in, ISS
- OPG094 (Entry-fusion complex protein OPG094): located in, ISS
- OPG190 (Protein OPG190): located in, ISS
- OPG185: located in, ISS
- OPG105 (Cell surface-binding protein OPG105): located in, ISS
